Organism: Rattus norvegicus
Source: miEAA, miRWalk GO mature

microRNAs (8):
rno-miR-1-3p rno-miR-342-3p rno-miR-150-5p rno-miR-132-3p rno-miR-290 rno-miR-34a-5p rno-let-7d-5p rno-miR-181a-5p

microRNA set: GO0043195 terminal button
